Factor: SP5 (Sp5 transcription factor)
Species: Homo sapiens
Database: ChIP-Atlas target genes
Method: ChIP-seq peaks within 1 kb of the transcription start site, averaged over public experiments; at most 1,000 genes are listed

Genes ranked by mean peak score (1000):
LRIG1, HSF4, NAT8, OSBPL6, STAT1, NPAS4, HPCAL1, GRAMD1A, AHCY, TMCO6, TBC1D30, GNS, CPPED1, RBMS1, EFNA1, STX16, KCTD5, LMBRD1, YTHDF1, USP54, SIRT5, CAVIN2, ACO1, SMG1, PINX1,
HEXIM2, TIPRL, OSBPL2, BHLHE40, GBE1, TANK, MOB4, TCAF1, TM4SF5, MBD6, ATRN, CRYM, XKR7, ETHE1, NFKBIA, GPATCH8, PRRG2, NOSIP, CALCOCO1, MTRNR2L2, GDF15, AMOTL2, VCPKMT, MTHFD1L, ACY1,
NEURL2, CTSA, IQSEC3, DDAH2, FOXJ1, PIM1, KIF22, COMMD1, CCT4, FOXN2, SCAP, UBE2Q1, TMEM131, TBX3, TRIM21, NOP53, N4BP2L1, ZNF497, TXNDC11, ACADM, SCAPER, ABCC6, CRKL, YWHAB, SP5,
KLHDC4, DCHS1, RPS3A, CDC14B, ZNF600, PSMF1, BCL3, SLC35H1, CRLS1, TATDN3, NSL1, EAPP, KIZ, TRIB1, GNAI2, MTUS1, RFESD, MAP1LC3B, FBXO31, APOB, SPATA1, GNG5, RALA, GINS1, SPTLC1,
SHC1, CKS1B, L3MBTL2, CLUH, RNF144B, NRL, DCAF11, ETFB, PDF, SLC25A40, DBF4, ATP1B1, DKK1, SIX5, DLGAP4, GALK1, CYLD, ARRB1, DSP, SENP8, MYO9A, COG7, MYO7A, PFKFB4, GUK1,
IBA57, GSR, AP1S1, TMEM38A, SMIM7, DOK4, DUSP6, ACTR3, FAM107B, RHBDD1, IRS1, LARP1, DIAPH1, SMIM8, NDUFB3, HYCC2, SRRT, HIBCH, MRPL2, KLC4, PGK1, HAAO, LFNG, USP7, ATXN2L,
ABHD16A, GCLC, ZFP36L2, TBCB, POLR2I, APOC3, AQP11, TAF1D, BKGD, TTC12, SLC26A1, NAGK, TNS1, SLC38A12, NAT9, ATXN1L, BAIAP2, MAP3K8, PDXDC1, RPL8, MAOB, AMZ2, TSNAXIP1, RANBP10, MTRNR2L8,
CNEP1R1, LHFPL5, DGKD, SLC45A4, PDHB, F2, TSEN54, SCOC, DTX4, CASKIN2, CUL7, MYO1C, KDM3B, MAP3K3, SLC39A7, RXRB, MXI1, HEATR5A, SRRD, HPS4, MIXL1, CUEDC1, SPHK1, INSIG2, DHRS3,
EDC3, SRP54, EIF4EBP3, ARHGEF18, ACSS3, ZNFX1, VPS37A, CNOT7, ZFAND3, UBFD1, EARS2, ORC4, MBD5, SF3B5, POLR3E, NABP1, SF3A2, PLEKHJ1, H4C12, SVIP, PBX2, TMEM126B, MYH7, DLG2, S100P,
ARMC5, ZNRF3, MTARC2, TOR1A, WTAP, SOD2, PXMP2, POLE, ARHGEF17, TRIM74, HGFAC, STYX, PTPN1, HYAL2, SEPTIN9, SCFD1, LIN54, BAZ2A, MC1R, DENND4A, NFKBIZ, C19orf53, PYROXD2, SEC23A, TTYH2,
MND1, DCP1A, SLC25A39, NUTF2, CENPT, SDR39U1, IRF9, CLP1, METTL2A, ENTPD8, CNNM4, ETV4, TRIM50, RNF138, ZFYVE19, DNAJC17, NDUFA10, ZNF468, RNASEH1, CFAP20, C1orf53, PDCD6, ATIC, YWHAQ, ZNF628,
AFG3L2, SUPT20H, ERGIC3, SLC51B, SCD, FAM177A1, PSMD7, USP39, AK2, PYGO2, LOC101928120, CMSS1, ZNF354A, GRB2, MRPS10, CCND3, IL11RA, SLC39A11, NOLC1, USP32, MMP15, TRIQK, TMEM14B, RNF103-CHMP3, RMND5A,
LRP10, SNX21, RAB17, TOR1B, PHB1, DNAJB2, PSMG4, IDH1, MTCH2, RNF31, PSME2, PMS2, AIMP2, DNMT3A, SDHD, RNASET2, NRSN2, CASP10, HTR5A, ENO1, ANKEF1, CES1, ANGEL1, EFHC1, NFE2L2,
TBC1D14, SMPD1, METTL2B, FANCE, CREBL2, THUMPD1, CLIC1, CHST13, KRT18, IGSF23, CTNNB1, OTUD7B, PRAP1, CDC50A, CCDC88A, SCAF11, SOX12, TGOLN2, EIPR1, UCKL1, SETD1A, RPL22, CD7, LYSMD3, H4C11,
ACOX3, HEXB, FUS, BBS1, RPL27, PSMD9, HPD, S100A16, PPIP5K2, GIN1, RTF2, GTF2H4, TINAGL1, HEBP2, ZFP41, SLC25A36, GET4, VAX2, CBX8, DYNLT4, LOC112694756, FZD5, BTBD19, TNFRSF19, LRPPRC,
HEATR1, TUT7, EIF4A3, SIK2, IPO4, CTNNBL1, CATSPERG, EPAS1, SLC12A4, IFT54, GMCL1, F11, ERLIN2, RIN1, FBXO33, E2F3, DHX33, GABARAP, ELF2, DEPP1, SGO2, ID1, CCDC68, BTBD10, ANKRD12,
TRIM15, INHBE, ZNF56P, INKA2, DDX20, GLRA1, ANAPC4, AGTPBP1, TMEM59, NFE2, KIF16B, ENTPD6, AGA, CNDP2, CIMIP2C, ATR, RNF146, FAM110A, CYRIB, ATAD2B, KIF15, KIAA1143, KLF11, H4C2, MANBA,
TTC17, SH3BP2, GSDMD, MICU1, CCNB1IP1, TMX4, BNIP3, RANBP3, PPP1R11, YARS1, S100PBP, DAAM1, STK4, MTIF2, RBFOX2, RIPOR1, SECISBP2L, BUB1B, C4B_2, C4B, TRIP4, HSPE1-MOB4, HSPE1, HSPD1, SEMA6A,
PHLDA1, OSGIN2, TFRC, APOA2, NRBF2, DGCR6L, DDX5, RGL2, CEP112, TPRG1L, TAOK2, HOMEZ, CCDC15, MOCOS, NIPAL2, DPY19L3, BPHL, ASF1B, MIGA2, GPRC5C, FMNL2, CPN2, ZNF69, CARS2, HESX1,
APPL1, FOXQ1, PIAS3, ZNF45, E4F1, SLC16A3, HS6ST1, COPS6, TSN, PRPF6, MYORG, MTPN, MPHOSPH6, LUZP6, GFM1, EPHX2, ATP6V1C1, NPAS1, ICAM1, BLOC1S1, MAP2K1, CFB, VTN, NDRG2, GPN3,
FAM216A, ARL14EP, EMP2, ATRIP, SEPTIN3, PAAF1, METTL9, CSNK2A1, COA4, RRP36, BMP4, CTR9, RRS1, OSGIN1, LATS2, IRAK2, CYP46A1, ARHGAP39, VILL, PTP4A2, CYP2J2, ZFPL1, CDCA5, PCK2, RPL35,
ARPC5L, SNX30, GNE, GGA2, WBP4, ELF1, TNFRSF1A, ZNF28, SCAF1, PRPF40A, ARL6IP6, AURKB, NSFL1C, DENR, BZW1, PLEKHO2, MEA1, KLHDC3, GRB7, EXOC3L4, EEPD1, NTAN1, PISD, LRMDA, EMC2,
DBF4B, COMT, AVPI1, SLC10A5, KIAA0513, AJUBA, TAP1, PSMB9, SLC7A6OS, PRMT7, NUF2, MED20, CEP20, BYSL, ZFAND2B, TENT5B, ITPK1, CNPPD1, TYMSOS, TYMS, RBX1, PHACTR4, MSRB2, TTC4, RAB23,
CYBA, FOXN3, RASAL2, MRPS16, IREB2, BDH1, HAPSTR1, NOAZFP, MDC1, AP1AR, SUPT16H, SHC2, PJA2, C2CD5, SELENOI, RNF43, PNPLA8, ADGRF3, ZNF696, RPS15, MRPL44, REL, ASAH1, SH2B1, JRKL,
FBXO43, CCDC82, SOWAHC, SEPTIN10, ASCC1, ANAPC16, VDAC2, RAB3D, PTGR2, MRPL40, HIRA, EZR, SNAPIN, LONP1, KRT8, CLDN19, CATSPERD, ARFGEF2, FBLN1, CFAP69, RAD51AP1, FERRY3, MRPS31, SPPL3, DVL2,
SEMA4G, PRICKLE4, FRS3, DHODH, ZNF652, SYDE2, SRPK1, RPRD1A, ARHGAP5, HCFC2, GLT8D2, ZBTB38, PPM1G, PDCD6IP, TMEM161B, TMEM14C, DHDDS, RHOB, GOLT1A, CEP152, ZNF367, MFSD1, FBXO48, APLF, LCAT,
KIFC3, IQCH, AAGAB, TP53I13, NPHP3, RTF1, SP6, NIFK, ZNF181, LSM4, G2E3, WEE1, FLOT1, ZNF44, PHF7, HNF4A, BAP1, TAMALIN, PDE11A, ZCWPW2, NHLRC1, FBXL19, AZI2, TXNIP, TF,
HECTD4, CCNDBP1, TAX1BP1, MAP3K2, LMBR1, TMEM245, POLD2, ABHD4, ZNF34, TSLIG1, RBBP4, SH3TC2, JUNB, PSME1, MTMR4, HELB, CCDC92B, ABHD2, SARM1, HNRNPL, FGFR1, XYLB, CDK4, KATNB1, HROB,
MCOLN1, BCL2L2-PABPN1, BCL2L2, ATP5MC2, DNTTIP2, PHF20, MRPL38, ETS2, ZNF764, TMEM198, CHPF, MYH7B, MRNIP, GSS, FAM227B, DTWD1, CNKSR3, CASP9, WASHC2C, PRKDC, MCM4, ING5, TPD52L2, DTD2, SREBF2,
RNF213, LDB1, TMEM87B, MYBL2, TMEM208, MYADM, MPC2, MAP2K2, FBXL9P, HMGN2, DCAF6, TBC1D4, CENPV, ANKS1A, SSTR5, HS1BP3, PIP4K2B, PCNA, CDS2, CCNYL1, USPL1, HMGB1, INSR, SNX29, MAPRE2,
H4C4, EIF3J, ASCC3, FAM8A1, SPATC1L, ZNF524, FIZ1, DMTN, ALDOA, B3GAT3, MARCHF7, BIRC5, P2RX6, EXOC2, VPS26C, UBE2L3, NFAT5, SLC25A28, RAB5A, EFHB, LACTB, CREBRF, ZBTB4, TNFAIP3, TMEM9,
POLR2A, NCOA2, LARS2, SLC25A20, YPEL2, UNC93B1, MET, STMP1, WDR62, THAP8, CPLX2, VPS26A, UBA52, ZNF318, NDUFS1, HACE1, EEF1B2, DNAJC24, DCDC1, FKBP9, BTG1, RNF19A, NDUFAF6, LSM14B, USP27X,
CCNB1, UBE2V2, NEDD4L, EEF1AKMT4-ECE2, EEF1AKMT4, BCAR1, ALG3, RALY, MOGAT3, MDN1, ARHGAP18, H4C15, H4C14, CDK5R1, LRRC75B, PRMT5, CORO2A, SMIM14, NCOA3, ZBTB37, TGFB1, LOC110384692, GPT, C4A, PDSS2,
CNOT6, SHPK, NISCH, GM2A, CTNS, SLC13A5, RAB11A, LPIN3, TIMCC, ALDH3A1, SS18L2, SAMD10, B4GALT7, ABCC2, TGFBI, TBL3, CDC23, PYURF, PMPCA, PLGRKT, PIGY, MAFB, HERC3, ENTR1, TRMT5,
SLC38A6, RBM15B, POR, MED31, COX10, C17orf100, UBP1, SLC17A9, GTPBP10, CYP3A5, CCDC38, ANAPC5, AMDHD1, UBR3, EIF3M, ALDH16A1, AP3D1, ZCWPW1, RPS8, PLXNB1, NDST2, MEPCE, CEP55, ADAP1, LEMD2,
ECI1, YWHAG, R3HCC1L, GSTO1, XRN2, SDE2, NEU4, MYO1B, GPATCH1, ATP5F1E, ASNS, MTHFD2L, EPS8L3, CCL15, DDB2, TUBA1B, AFG2A, RNGTT, NUDT6, KDM8, DNAJA2, TLNRD1, RNF103, URB1, PNKD,
OSBPL8, MECR, NOC2L, SLC35F5, PCIF1, CDK14, APMAP, RPE, MICA, APOOL, TCF7, SAMD4B, DPY19L4, TOMM34, MZT2A, ARID5A, TRNAU1AP, RPL15, NKIRAS1, GALE, AUNIP, ZKSCAN8, BMF, ACOT1, UBE2Z,
BOD1, ABT1, ZNF251, NUP188, DOLK, MAZ, CLSPN, LOC102724594, U2AF1, LRRC37A3, ZNRD2, DHRS4L2, DHRS4, BCLAF1, TGFBR3, PRKCI, MRTO4, MATCAP1, FAM86B2, EMC1, ATP6V0D1, BAK1, TNFRSF10D, MTRES1, SNTB2,
GXYLT1, GRSF1, EEF2KMT, ZSWIM9, UBE2D3, PTRHD1, PABPN1, LIG1, IFRD2, CLK1, CISD2, CENPO, SLC50A1, PLSCR3, EIF1AD, BANF1, USP37, STK32C, RTN4, LRRC27, CNOT9, PINK1, TBC1D13, SNRPA, NHP2,
GTF2F2, ACTMAP, NEDD4, IL1RN, CLDN23, SLC17A5, MRPL15, NPC2, MAD2L1BP, ISCA2, GTPBP2, TSC1, LUC7L3, LIG3, GFI1B, CPOX, THRAP3, SEC23B, NOP9, HLTF, DHRS1, CA11, MAD2L2, CFLAR, ZNF500
